nickel cation binding
Schizosaccharomyces pombe, Gene Ontology annotations

Binding to a nickel (Ni) cation.

Identifier: GO:0016151
Synonyms: Ni binding; nickel binding
Parent terms: is a transition metal ion binding
Aspect: molecular function
Evidence codes: IEA electronic annotation

Genes annotated directly: enables, IEA (5):
- adi1 (acireductone dioxygenase family protein)
- ure4 (urease accessory protein UreD)
- ure6 (urease accessory protein ure6)
- ure7 (urease accessory protein UREG)
- ure2 (nickel-dependent urease Ure2)
